Organism: Homo sapiens
Source: Harmonizome dataset GeneRIF Biological Term Annotations
Set type: biological term
Association: gene-biological term associations from literature-supported statements describing functions of genes
Measurement: association by literature curation

Genes (43):
- ADSL (adenylosuccinate lyase)
- ALS2 (alsin Rho guanine nucleotide exchange factor ALS2)
- AURKB (aurora kinase B)
- CCNA2 (cyclin A2)
- CHEK1 (checkpoint kinase 1)
- COMT (catechol-O-methyltransferase)
- D2HGDH (D-2-hydroxyglutarate dehydrogenase)
- DAO (D-amino acid oxidase)
- DAOA (D-amino acid oxidase activator)
- DHFR (dihydrofolate reductase)
- DRD4 (dopamine receptor D4)
- EPM2A (EPM2A glucan phosphatase, laforin)
- GCK (glucokinase)
- GGT1 (gamma-glutamyltransferase 1)
- GLB1 (galactosidase beta 1)
- GRM6 (glutamate metabotropic receptor 6)
- HTR1A (5-hydroxytryptamine receptor 1A)
- KCNQ1 (potassium voltage-gated channel subfamily Q member 1)
- MET (MET proto-oncogene, receptor tyrosine kinase)
- MFRP (membrane frizzled-related protein)
- MSH2 (mutS homolog 2)
- MSH6 (mutS homolog 6)
- MTHFR (methylenetetrahydrofolate reductase)
- NPSR1 (neuropeptide S receptor 1)
- PAX6 (paired box 6)
- PGM3 (phosphoglucomutase 3)
- POLB (DNA polymerase beta)
- POLG (DNA polymerase gamma, catalytic subunit)
- POLH (DNA polymerase eta)
- POLI (DNA polymerase iota)
- POLN (DNA polymerase nu)
- RADIL (Rap associating with DIL domain)
- RAP1A (RAP1A, member of RAS oncogene family)
- RBFOX1 (RNA binding fox-1 homolog 1)
- RELN (reelin)
- RPIA (ribose 5-phosphate isomerase A)
- SCN4A (sodium voltage-gated channel alpha subunit 4)
- SLC27A5 (solute carrier family 27 member 5)
- SLC6A3 (solute carrier family 6 member 3)
- SOX2 (SRY-box transcription factor 2)
- TNF (tumor necrosis factor)
- TP53 (tumor protein p53)
- TTK (TTK protein kinase)

Gene set: error
